POU6F2 (POU class 6 homeobox 2)
Homo sapiens, ChEA3 tissue library, hematopoietic

Content: genes co-expressed with the factor in samples of this tissue

Co-expressed genes (300):
GNGT1, ICA1L, RP11-288D15.1, TMEM130, AP000304.12, AGBL1, STRC, FSTL4, TBC1D3P4, RASEF, IGKV2D-38, ZNF350, ALG1L1P, LGI1, RP11-576N17.6, TRBV15, AP002414.1, CTD-2381F24.1, FER1L4, DRAXIN, MKNK2P1, ACOXL, KCNE4, STAC2, AC022153.1,
RP1-296G17.3, NDUFB4, PRSS27, SSX3, UGT2A1, ANAPC1P1, KATNBL1P6, PRPF39, RP11-347C12.3, DBIP1, RP1-232L24.1, CTRC, SLC28A2, TCF23, MYH7B, RNF207, CDH8, TTYH1, PRELP, GGT6, MOGAT3, CTD-2550O8.5, RP11-526A4.1, CRHR1, ONECUT3,
CPT1C, KCNJ16, WDR72, GPLD1, ZNF483, LCK, HAMP, MIR9-1HG, USHBP1, PCDHGB8P, RP11-5N11.1, PLA2G4C, RPL5P11, RPL12P36, MLANA, GTF2IRD2, CX3CL1, FGF8, DNAL1, CCDC27, CLBA1, SMPD4P1, CHST6, AMD1P4, NFASC,
SLC29A4, SCIN, AC073065.3, SULT2A1, DTNA, EPHA4, SAMD5, LDAF1, TFAP4, RPL7P32, PRR27, UBE2L5, SFXN5, DNAH10OS, CA5A, CTC-281F24.3, CA6, ZNF577, TYRO3, RP1-34L19.1, Z97634.3, SPIRE2, MOBP, TLCD2, CFAP74,
RP11-503N18.5, PIGR, KCTD19, AAMDC, ERN2, ZNF382, UBE2Q2P1, MARVELD3, CTC-543D15.1, CIBAR1P2, FBXO27, FRMPD1, NPHP3, RP11-209M4.1, GHR, MLPH, ATG10, NIM1K, BNIP3P37, CCDC142, TSPAN10, RNF222, PCDHB1, RP11-492D6.3, RP11-762H8.2,
NANOGP1, BNIP3P28, NPHP1, MAS1, FABP7, RP11-354K4.1, HTR1D, PRR19, PPARG, ATP1A2, SSTR2, SLC47A1, MAST1, RP11-229P13.2, CIART, KIR3DX1, FUT2, CACNA1A, GALNT16, ANKRD62, SSX1, AKR1D1, NIFKP4, GTF2IRD1, CRIPTOP4,
ADAM29, ASAP3, ELMOD1, RP11-44F14.1, CHST5, FSD1L, DACT3, MAPK8IP2, SH2D3A, DNAH7, ANKS4B, XKR4, ZNF665, ABCB5, IL17RD, IZUMO1, PYGM, STMND1, MKRN9P, EID2B, ZNF843, SLC1A6, AARD, SLC7A14, AGMAT,
LRFN1, WDR93, FMC1, RP11-2I17.1, CTNND2, NOVA1, PSMD10P2, RP11-484L7.1, FER1L5, RAB36, SLC25A45, MRPS17P1, CHMP4C, NPFFR1, TACC2, RP11-15G8.1, FRG2, ZNF969P, KLB, TNNI1, CCDC157, FFAR2, ANGEL1, ALDH8A1, CA14,
ZMAT5, PCDHB13, SEC14L6, PAPLN, IGSF22, STARD9, PDE4C, RIMS2, CHRNB4, RPS6P20, EYS, TRIM72, RP11-597G23.1, CRIPTO3, CTD-2521M24.13, TSLIG3C, RADX, MPLKIP, AQP6, MTHFD2P1, SLC60A2, GTF2H5, RP11-68L18.2, PRKN, AC073657.1,
LCTL, SHH, SLC19A4P, RP11-208P4.1, TRAPPC3L, RBM22P2, ZNF114, PAK3, SPINK9, NOTO, MYOM1, SLC9B1, RGS9, HMGN1P10, SERF1A, EXOC3L4, TTC16, HSPA4L, GALR1, SPMIP8, CH17-184J24.3, CH17-184J24.4, CH17-220P3.1, CH17-220P3.2, CH17-220P3.3,
ACBD7, HCN1, TNNT2, ZNF19, SOCS5P4, LRRC74BNL, ZBTB8B, ACKR2, YWHAQP5, DENND2C, GREB1, PGM5P2, A1BG, DMC1, CYP17A1, AGBL2, CDC42P4, MGAT4C, MTND1P12, SLC7A9, ADAMTS4, NOTCH4, RP11-153F5.2, RP11-231P20.2, CTD-2192J16.15,
LIPG, AC137527.2, KRT8P5, AP000351.4, CTB-147N14.7, ZDHHC8BP, AC006335.10, AGPAT5P1, AC007557.5, IGHVII-62-1, FXYD6P3, CH17-184J24.5, RP11-627K11.5, RP11-17E15.1, RP11-529J17.5, RP11-483E23.12, RP11-536P16.11, AC005042.1, AC006499.9, AC007322.5, AC008622.1, AC008641.1, AC011380.1, AC012363.1, AC016734.1
